histone H2A ubiquitination (GO:0033522)
Drosophila melanogaster, FlyEnrichr library GO Biological Process GeneRIF

Set type: genes linked to the term through PubMed papers that mention both

Genes (10):
Asx, 192347, HP1c, Dsk, Jabba, 8680145, Mp, CycD, sturkopf, scny
